Organism: Macaca mulatta
Source: Gene Ontology annotations
Aspect: cellular component
Evidence codes: IEA electronic annotation

Genes annotated directly (1):
- MLH1 (mutL homolog 1): located in, IEA

GO term: chiasma
A connection formed between chromatids, visible during meiosis, thought to be the point of the interchange involved in crossing-over.
Identifier: GO:0005712
Parent terms: is a cellular anatomical structure; part of condensed nuclear chromosome
